Organism: Xenopus tropicalis
Source: Gene Ontology annotations
Aspect: biological process
Evidence codes: IEA electronic annotation

Genes annotated directly (1):
- pgs1 (phosphatidylglycerophosphate synthase 1): acts upstream of or within, IEA

Further genes annotated to more specific terms (2):
- crls1 (cardiolipin synthase 1)
- tamm41 (TAM41 mitochondrial translocator assembly and maintenance homolog)

GO term: phosphatidylglycerol biosynthetic process
The chemical reactions and pathways resulting in the formation of phosphatidylglycerols, any of a class of phospholipids in which the phosphatidyl group is esterified to the hydroxyl group of glycerol.
Identifier: GO:0006655
Synonyms: phosphatidylglycerol anabolism; phosphatidylglycerol biosynthesis; phosphatidylglycerol formation; phosphatidylglycerol synthesis
Parent terms: is a phosphatidylglycerol metabolic process; is a glycerophospholipid biosynthetic process
Child terms with annotated genes: cardiolipin biosynthetic process (3)
